PHKG2 (phosphorylase kinase catalytic subunit gamma 2)
Homo sapiens, KEA3, HIPPIE library

Content: binding partners from HIPPIE

Interacting proteins (273):
MLLT11, FOXK1, PSMC1, AIFM1, CORO1C, RPL23A, TUFM, SLC1A3, RAC1, BTAF1, PSMD12, TBR1, TUBB2B, SCO2, NUFIP2, HNRNPA2B1, TUBB4A, YME1L1, ATP2A2, HNRNPA1, SSR4, RPL26, PC, PSMC5, RPL9,
SLC25A6, STK26, DNAJB6, PEX10, PSMD3, PSMD11, COXFA4, GCN1, CKAP4, HSPA4L, TUBA1C, HSPA5, TNPO1, ACACA, DCD, NUCLEOLIN, NDUFA5, KLK3, RPS26, KRT90P, SRP14, CALU, RHOT2, PSMA6, PHKA1,
NHERF1, RPS10, CENPV, SLC25A3, TIMM50, RPS20, HNRNPF, PHKB, SSR1, CALML3, PSMA2, PHKA2, PRKAG1, PYGB, SERBP1, DDX5, UBE3A, RPS29, HSP90AA1, HSP90AB1, DAPK1, MPPED1, BAG2, DOK4, MYH9,
PRKAA1, HSPA8, LAMC1, PHKG2, SETDB1, HSPA9, EEF1A2, RPS15A, GAK, GLUD1, CCDC8, CCT3, MASP1, ARL1, FOLH1, RPL35, STUB1, RPS8, RPL19, MMS19, RPS27, PSMB5, RPS3, SRP9, LRPPRC,
TCP1, SLC25A5, PSMC2, PSMD2, PHB1, YWHAQ, RPS27L, COMTD1, DRG1, BZW2, RPS24, SEC16A, RPS19, XPO5, GTF3C5, LGALS3BP, HPS5, CLASP1, PSMC3, RPL11, PRKDC, RPL37A, RPL13, NEFH, FUS,
RPN1, YBX1, TRIM28, H3-5, ATAD3C, GFAP, UBR4, HAX1, HNRNPK, PPP1R3A, PAK1, ATP5F1A, DDX21, ATP5F1B, PHB2, RPS11, C1QBP, CDKN1A, NOP58, SNRPN, CAD, RPL17, PSMB6, TIMM23, NTPCR,
RARS1, ZC3H15, ATP5F1C, PPP1CB, ATP1A1, KPNB1, PSMB1, H1-2, XPO1, PSMA5, PRDX1, EWSR1, TUBB2A, CCT2, PPP2R2A, AKAP8L, RCN1, SLIRP, SINHCAF, PRKAB2, RPS14, TUBB4B, EML4, AKAP8, SLC25A11,
HSPD1, PHKG1, RPS13, ATP2B1, ATXN2L, RPS6, CSE1L, HNRNPR, DNAJA2, PICALM, ACACB, PCBP2, GEMIN4, CCT6A, RPS2, SLC25A1, CMC2, FANCD2, CEP85L, PGAM5, CCT8, RUVBL2, DDX3X, RPL36A, DLD,
PSMC6, HSPH1, PTK2, VIM, RPLP2, HACD3, SCGN, PRKAB1, DNAJA1, HNRNPH3, RPL27A, RPL38, TP53, MYL6, RPL22, PPP1R3C, HERC2, RPS5, NUDT21, RPL23, MYO19, ATP5MK, RPL24, CCT7, NPM1,
EPRS1, RPS4X, XPOT, RPS7, MED23, LSM12, USP11, FLG2, CAND1, RPL29, RPL32, PLEKHG1, HNRNPU, HNRNPM, GAPDH, ATAD3A, MCCC1, RPS3A, UBR5, RCN2, RPS23, DPM1, GRK2, VDAC2, CCT5,
RPS16, RAN, NSUN4, SMC3, MARS1, YWHAZ, TRAFD1, HSPA4, EYA2, FAS, RPL31, EEF2, RPL4, TUBB6, PRKAG2, FAM171B, PPP2R1A, EMD, HAUS2, FAU, IRS4, CCT4, RPL28
